# protein deglycase activity

Organism: Rattus norvegicus
Source: Gene Ontology annotations
Aspect: molecular function
Evidence codes: IEA electronic annotation; ISO sequence orthology; ISS sequence or structural similarity

Catalysis of the removal of a sugar or dicarbonyl from a glycated L-arginine, L-lysine or L-cysteine residue within proteins that have been attacked and modified by glyoxal or 2-oxopropanal.

Genes annotated directly (2):
- ENSRNOG00000069013: enables, IEA
- Park7 (Parkinsonism associated deglycase): enables, ISS; ISO

Shown not to apply (1):
- Park7 : enables, ISS; ISO

Identifier: GO:0036524
Synonyms: glyoxylase III
Parent terms: is a hydrolase activity, acting on carbon-nitrogen (but not peptide) bonds, in linear amides; is a catalytic activity, acting on a protein
